# mast cell degranulation

Organism: Danio rerio
Source: Gene Ontology annotations
Aspect: biological process
Evidence codes: IBA biological aspect of ancestor

The regulated exocytosis of secretory granules containing preformed mediators such as histamine, serotonin, and neutral proteases by a mast cell.

Genes annotated directly (1):
- clnk (cytokine-dependent hematopoietic cell linker): involved in, IBA

Identifier: GO:0043303
Synonyms: mast cell granule exocytosis
Parent terms: is a lysosome localization; is a leukocyte degranulation; is a establishment of organelle localization; part of mast cell activation involved in immune response; part of mast cell mediated immunity
